Gene set: KID syndrome
Species: Homo sapiens
Database: Enrichr library Rare Diseases AutoRIF ARCHS4 Predictions
Set type: genes associated with a disease
Resource: https://amp.pharm.mssm.edu/geneshot/

Genes (200):
CLEC4E, TYMP, RUFY1, CLEC7A, CASP5, ITM2B, ABTB1, ITGAM, SIGLEC14, THEMIS2, CCR1, IL1R2, SELPLG, RHOG, SERPINB13, PLEKHO2, FGR, NCF2, RNF19B, FPR1, SPI1, MOB3C, IL36G, EHBP1L1, TRIM25,
HAL, ARPC1B, FCGR2C, NLRC4, NPL, CD53, PIK3AP1, TREML3P, N4BP1, CERS3, RGS10, ARAP1, LILRB3, IL10RA, DOCK2, SKAP2, SIRPB1, FERMT3, CHST15, STAT6, PLBD1, PADI4, CD300LB, CYTH4, NCOA4,
ITGAX, MYO1F, LILRB2, MBNL1, CSF2RB, PPP1R18, AOAH, SIGLEC9, FMNL1, DOCK8, DOK2, WAS, GBP2, TAGLN2, SIGLEC5, NFAM1, DOK3, SH3BP1, ARHGAP30, CMTM6, STXBP2, PTPRJ, IRAK3, TMEM140, FOSL2,
VAV1, OSCAR, LAPTM5, BACH1, ACSL1, LILRA6, GRAP2, ZC3H12A, RIN3, LRRC25, TNFAIP2, TREM1, CDC42SE1, HRH2, FPR2, MYD88, MCL1, TNFRSF1B, AP5B1, LGALS9, NCKAP1L, ZNF185, AQP9, LIMK2, DAPP1,
PTAFR, FYB1, DDX60L, PIK3CG, ADCY7, HLA-B, VASP, PILRA, TBXAS1, STK40, LIPN, LIMS1, SMAP2, TCIRG1, TMEM127, ADGRE5, FCER1G, NAMPT, MYO9B, TLR1, LILRA1, LCP1, SLC11A1, ADGRE2, MAX,
ELOVL7, HCAR2, C3AR1, PLCB2, GLT1D1, TAP1, STX11, PIK3R5, KLF13, CFP, MX2, PLEK, ADGRE1, NCF4, GPSM3, CTSS, ADAM8, TMBIM1, RPS6KA1, IL17RA, RNF149, SIRPA, APOBR, MXD1, NADK,
NBEAL2, WIPF1, PSTPIP2, PTPRC, ELF4, PTPN6, TMEM71, SLC12A6, EMILIN2, HCK, EFHD2, MPEG1, P2RY13, LITAF, HLA-E, HCLS1, NOD2, ALOX5, ARHGAP27, C5AR1, SECTM1, SYK, OGFRL1, PTPRE, JAML,
ARRB2, NFKB1, IL6R, CYBB, GMIP, DPEP2, LSP1, VSIR, HK3, PRKCD, NCF1B, SIRPB2, SBNO2, LYN, VNN2, EVI2B, TLN1, LCP2, CASP4, RASSF5, SQOR, TLR8, CLEC12A, TMEM154, TREML4
